# Amine compound SLC transporters

Organism: Homo sapiens
Source: Harmonizome dataset Reactome Pathways 2014
Set type: pathway

Genes (30):
SLC6A6, SLC6A9, RHCG, SLC6A11, RHAG, SLC6A19, SLC44A3, SLC6A1, SLC22A2, SLC14A2, SLC5A7, RHBG, SLC44A1, SLC6A12, SLC44A5, SLC18A1, SLC6A5, SLC44A4, SLC6A18, SLC6A14, SLC44A2, SLC6A7, SLC6A20, SLC6A13, SLC6A2,
SLC6A15, SLC18A2, SLC6A3, SLC22A1, SLC14A1

Link: http://www.reactome.org/PathwayBrowser/#/R-HSA-425428
